# mitochondrial fatty acid beta-oxidation multienzyme complex

Organism: Sus scrofa
Source: Gene Ontology annotations
Aspect: cellular component
Evidence codes: IBA biological aspect of ancestor; IEA electronic annotation

A multienzyme complex possessing three activities in two subunits (alpha and beta) that catalyzes three steps of the fatty acid beta-oxidation cycle within the mitochondrial matrix. The alpha subunit comprises the enoyl-CoA hydratase (ECH) and 3-hydroxyacyl-CoA dehydrogenase (HACD) activities, and the beta subunit contains the acetyl-CoA C-acyltransferase (KACT)/thiolase activity.

Genes annotated directly (2):
- HADHA (hydroxyacyl-CoA dehydrogenase trifunctional multienzyme complex subunit alpha): part of, IEA; IBA
- HADHB (hydroxyacyl-CoA dehydrogenase trifunctional multienzyme complex subunit beta): part of, IBA

Identifier: GO:0016507
Parent terms: is a fatty acid beta-oxidation multienzyme complex; is a mitochondrial protein-containing complex; part of mitochondrial matrix
